Organism: Mus musculus
Source: Alliance of Genome Resources curated wild-type expression
Aspect: anatomical structure

Genes expressed here (10):
- Foxc1 (forkhead box C1): (TS21, RNA in situ) PMID:10479458
- Foxc2 (forkhead box C2): (TS21, RNA in situ) PMID:10479458; (TS20, RNA in situ) PMID:9409679
- Isl1 (ISL1 transcription factor, LIM/homeodomain): (TS21, knock-in reporter) PMID:23906961
- Jag1 (jagged 1): (TS20, RNA in situ) PMID:10556292
- Myl2 (myosin, light polypeptide 2, regulatory, cardiac, slow): (TS24, RNA in situ) PMID:9892427
- Pdgfra (platelet derived growth factor receptor, alpha polypeptide): (TS22, RNA in situ) PMID:7502236
- Pecam1 (platelet/endothelial cell adhesion molecule 1): (TS20, immunohistochemistry) PMID:26708418
- Stab1 (stabilin 1): (TS22, RNA in situ) PMID:15907457
- Tbx18 (T-box18): (TS20, RNA in situ) PMID:16709898
- Tbx20 (T-box 20): (TS22, RNA in situ) PMID:10940636

Structure: outflow tract pulmonary component
Identifier: EMAPA:17330
Parent terms: part of outflow tract
